Organism: Macaca mulatta
Source: Gene Ontology annotations
Aspect: biological process
Evidence codes: IBA biological aspect of ancestor; IEA electronic annotation

Genes annotated directly (5):
- ARG1 (arginase 1): involved in, IBA; IEA
- ASS1 (argininosuccinate synthase 1): involved in, IEA; IBA
- LOC702037 (argininosuccinate synthase): involved in, IBA; IEA
- ARG2 (arginase 2): involved in, IEA; IBA
- A0A1D5Q0Q7: involved in, IBA; IEA

Genes annotated directly: involved in, IEA (4):
ASL FH NAGS OTC

GO term: urea cycle
The sequence of reactions by which arginine is synthesized from ornithine, then cleaved to yield urea and regenerate ornithine. The overall reaction equation is NH3 + CO2 + aspartate + 3 ATP + 2 H2O = urea + fumarate + 2 ADP + 2 phosphate + AMP + diphosphate.
Identifier: GO:0000050
Synonyms: ornithine cycle; urea biosynthesis; urea biosynthetic process
Parent terms: is a biosynthetic process; is a urea metabolic process
